# positive regulation of artery morphogenesis (GO:1905653)

Organism: Homo sapiens
Source: miEAA, GO Annotations indirect mature

microRNAs (63):
- hsa-miR-1207-5p
- hsa-miR-1229-3p
- hsa-miR-124-3p
- hsa-miR-1324
- hsa-miR-1343-5p
- hsa-miR-17-5p
- hsa-miR-185-3p
- hsa-miR-3126-5p
- hsa-miR-3150a-3p
- hsa-miR-3151-5p
- hsa-miR-3166
- hsa-miR-3175
- hsa-miR-320a-3p
- hsa-miR-320b
- hsa-miR-320c
- hsa-miR-320d
- hsa-miR-3714
- hsa-miR-4253
- hsa-miR-4278
- hsa-miR-4283
- hsa-miR-4429
- hsa-miR-4456
- hsa-miR-4468
- hsa-miR-4489
- hsa-miR-4492
- hsa-miR-4498
- hsa-miR-4505
- hsa-miR-4651
- hsa-miR-4667-5p
- hsa-miR-4700-5p
- hsa-miR-4731-5p
- hsa-miR-4761-3p
- hsa-miR-4763-3p
- hsa-miR-5001-5p
- hsa-miR-541-3p
- hsa-miR-5787
- hsa-miR-605-3p
- hsa-miR-608
- hsa-miR-6132
- hsa-miR-654-5p
- hsa-miR-6756-5p
- hsa-miR-6763-5p
- hsa-miR-6766-5p
- hsa-miR-6769a-5p
- hsa-miR-6769b-5p
- hsa-miR-6782-5p
- hsa-miR-6789-5p
- hsa-miR-6808-5p
- hsa-miR-6824-5p
- hsa-miR-6825-5p
- hsa-miR-6836-5p
- hsa-miR-6862-5p
- hsa-miR-6873-5p
- hsa-miR-6875-5p
- hsa-miR-6893-5p
- hsa-miR-762
- hsa-miR-7845-5p
- hsa-miR-8089
- hsa-miR-9-3p
- hsa-miR-92a-2-5p
- hsa-miR-92b-3p
- hsa-miR-939-5p
- hsa-miR-940
